# mitochondrial intermembrane space chaperone complex

Organism: Xenopus tropicalis
Source: Gene Ontology annotations
Aspect: cellular component
Evidence codes: IBA biological aspect of ancestor; IEA electronic annotation

mitochondrial protein-containing complex localised in the mitochondrial inner membrane space that chaperones proteins to the TIM22 complex for insertion into the mitochondrial inner membrane.

Genes annotated directly (3):
- timm10 (translocase of inner mitochondrial membrane 10 homolog): part of, IEA
- timm10b (translocase of inner mitochondrial membrane 10 homolog B): part of, IBA
- timm9 (translocase of inner mitochondrial membrane 9 homolog): part of, IEA

Identifier: GO:0042719
Synonyms: small TIM complex
Parent terms: is a mitochondrial protein-containing complex; part of mitochondrial intermembrane space
